Gene set: SNAP29
Species: Homo sapiens
Database: Harmonizome dataset Pathway Commons Protein-Protein Interactions
Description: synaptosomal-associated protein, 29kDa. This gene, a member of the SNAP25 gene family, encodes a protein involved in multiple membrane trafficking steps. Two other members of this gene family, SNAP23 and SNAP25, encode proteins that bind a syntaxin protein and mediate synaptic vesicle membrane docking and fusion to the plasma membrane. The protein encoded by this gene binds tightly to multiple syntaxins and is localized to intracellular membrane structures rather than to the plasma membrane. While the protein is mostly membrane-bound, a significant fraction of it is found free in the cytoplasm. Use of multiple polyadenylation sites has been noted for this gene. [provided by RefSeq, Jul 2008] (NCBI Entrez Gene Database, 9342)
Link: http://www.ncbi.nlm.nih.gov/gene/9342
Set type: interacting protein
Association: protein-protein associations from low-throughput or high-throughput protein-protein interaction data
Measurement: association by data aggregation

Genes (897):
COG3, BYSL, RAB9A, BICD2, HIP1R, PDCD6, LANCL1, DYNLL2, RAB35, DCAF7, GOSR1, PIK3R4, TBC1D17, NACA, NAA15, CPSF6, KIFC3, DCTN6, AGFG1, RUVBL2, SERPINE1, EEF1B2, PHKA2, ATF4, AP2A2,
STAT1, CALR, CNBP, PHB1, COPB2, UPF1, XPO4, OSBPL11, SMAD2, ARAP1, EGFR, COX5B, PYCR2, GNB1, PRMT1, SEPTIN7, STX1A, BLOC1S2, ADRM1, ARL2, PRKACG, HTR1E, ERBB3, SHD, EPS15L1,
GOLGA3, TM9SF1, CSNK2A2, TRAPPC4, PDS5A, WASHC4, GIPC1, EXOC6, IMMT, MARK2, LAMTOR3, RPS19BP1, PDCD10, ODF2L, DDX5, BOLA2, MOB1B, RHOG, ERBIN, ASF1A, RPL11, YIPF1, GOPC, DYNC1H1, STRAP,
STX4, OXTR, VAPB, COG5, EXOC3, EXPH5, MAP1S, DYNC1LI2, TYMS, WASHC5, RALY, ATP6V0C, PRKACB, ITGB1, ARL15, ELMO3, AP3S1, TIA1, ERGIC2, TRIM33, SH3GLB2, GNAQ, KRT1, PCTP, RALB,
MZT2B, MAPK1, GNG3, STAT5B, ADRA2A, PITPNM1, PTK2B, HMMR, EXOC1, RAB3GAP2, SRP19, EXOC8, RPS11, PSMD3, ABL1, RHOA, SPAG5, KIFC1, ANKFY1, BACH1, SYK, FGD3, CASK, PRKAA1, ATP6V1A,
MVP, SNX2, RPS16, HTR1A, STX3, RPL18, C1orf35, MSX1, ARL5A, SGK3, TRAPPC3, EXOC5, ESS2, ATP6V1B2, TAGLN2, GBA1, AP1S1, XPO5, TIMM44, LENG1, SNRPE, AGK, RAB10, CCDC59, KIF11,
GNG8, NAGLU, LRBA, DDX6, TAP2, MKI67, RAB2A, AP2S1, ARHGEF26, TMPO, GMPS, CDC42BPG, RCN1, EPS15, STK39, CDIPT, H1-5, KNSTRN, CAPZA2, MYL12B, NUP50, MAPRE1, DIAPH1, MRPS23, CORO1C,
MAD2L1, RPS7, RAB13, RPS2, STXBP3, SLC30A9, TUBA1C, DIMT1, ACTR1A, PRDX3, RAC3, SNX5, STX5, EMD, SCAMP1, GNB4, TNRC6C, HSP90AA1, GNG11, TTC19, BNIP1, AP2M1, SNX3, PPP2R1A, NKIRAS2,
GNAO1, BLOC1S1, ARCN1, IPO5, WLS, NEK6, CALM1, DCTN3, HNRNPF, GSK3B, RPL35, PTPN1, MYL12A, CLPB, DCTN1, MIS12, JAK1, TARS1, GOLIM4, MCM3, SACK1D, IQGAP3, MACF1, COPE, STK38,
OSBP, CAD, CHP1, SCAMP4, SEPTIN10, CSNK2B, TFCP2, SERPINB3, GSTP1, CAB39, LSM2, VPS29, DCTN5, RPL38, RRAS, NAPA, EIF4A1, RRAS2, CHRM4, SELENBP1, ILF2, ITSN2, SNAPIN, CHEK1, VAC14,
RAE1, FERMT1, WDR48, SNX9, PRKAR2A, LYN, AFDN, EHD1, STAM, ANXA2, NCAPG, FGD4, CHD4, HOXC8, RAC1, GNA14, MAPK14, HMGB1, LGALS1, MYL6, SNX8, VPS18, TNK1, PPT1, RAB1A,
HTT, RBM39, VAPA, CTSD, HSPE1, DOCK1, NEFM, DYNC1LI1, ARHGEF1, RIN1, PTPN6, ATP5F1C, DYNLL1, CISD2, CPLX1, HTR1B, PSAP, SCYL1, SNRNP70, KPNA2, ATP5PO, HAUS1, RPN1, ACSF2, NUF2,
PRKX, GATAD2A, AP3B1, BCAS2, RPL35A, SLC6A3, SCAMP3, GNB3, LAMP1, FLYWCH1, RHEB, HNRNPU, HOXC9, CLASP1, VPS16, MYL4, SGF29, SCFD1, MYH10, ERLIN2, STARD7, ZFPL1, KLC1, DRD5, CDC23,
KLC2, PMF1, PGAM5, ITPK1, CACYBP, STAT3, SNX12, STX8, MOSPD2, ADRA1B, GRM3, CDK2, GCN1, RPS27, PTK2, SEC61A1, PSMB6, STX12, DNM1L, EXOC7, HTR1D, RAB7A, TMED10, LMNB1, USE1,
MAP2K2, PTBP3, TRAF3, VTA1, GFAP, IGF1R, SNX4, MDH2, SEC16A, RAB5B, GDI2, GBF1, STOML2, FIP1L1, KRT18, MAPK13, BAIAP2, CSE1L, CDK11A, SNRNP35, HLA-B, TBC1D10B, NSF, RAB5A, SRI,
TAP1, SRM, RINT1, CUL2, ILF3, RAB21, PSMA5, RPL27A, HNRNPH1, PIBF1, ADRA2C, CAPZB, MSANTD4, COPB1, NUDC, CCN1, ENO1, PPP1R13B, ACO2, WDFY3, OSBPL3, BCL7C, TOP1, SIGMAR1, KIF5B,
RPS19, ARF1, SNU13, PDCD4, MSI2, MCM4, PDYN, RPS6KA3, CDC42BPB, ADRA1A, TAOK3, EPB41L5, VAMP7, ACTR10, GRTP1, KLF16, GNAI2, CAPZA1, DCTN2, COG4, HGS, RPS28, MYO6, PHLDA3, RSU1,
NF2, DNAJC9, H2BC11, OXSR1, CNOT12, BEGAIN, RHOF, TOPBP1, ATP6V1C2, FIS1, GRM2, VTI1B, MAZ, ATR, RUFY1, ATP6V1E1, SNX14, DDX17, SFT2D2, SSRP1, SLC6A2, CDC42, ZMAT5, TLN1, CIB1,
CFL1, ANXA9, SMAD4, RER1, PLEK2, SEPTIN11, PICK1, DCTN4, MVB12A, TTI1, GNA11, RPL10A, URGCP, VPS25, ARAF, GTSE1, TXN, RPS10, UPF2, ARFGEF1, TP53BP2, MAPKAPK2, GNAT2, CAMSAP3, RABL2A,
LYPLA2, PPP2R1B, ARHGAP8, ABI1, SDF4, SEC61B, MON2, CD7, HOOK2, XPOT, ITGA4, PI4KA, MYOF, RAP1B, SNX27, RAP1A, CHAF1A, SNX1, PHLDA2, KNTC1, BUB1B, RPS14, SKA3, CLCN7, RPL17,
TALDO1, RPS6KA5, TBC1D9B, MED30, GNAI3, SF3B5, SMC1A, SNX15, RAB23, RANGAP1, NRAS, POMC, SCARB2, VAMP3, STXBP2, ARPC3, VAT1, SMC4, MYH9, ZNF768, RBFOX2, FERMT3, MAPK8, XPO1, GLRX3,
AVP, EPB41L2, RASSF7, DTNBP1, ARL1, STAT6, ACAT1, EIF6, AP2A1, AP3D1, TBC1D1, MAPK3, ZWINT, GTPBP1, YWHAB, ARHGEF2, TNPO2, SEPTIN9, NUP188, RAB8A, ARAP3, HTR1F, KLC4, EPN1, COPZ1,
NSL1, THOC2, CDK5RAP2, DYNC1I2, ADRB1, NAAA, DOP1B, TROAP, SSBP1, PDCD7, RBX1, NDUFS1, VPS51, GOLT1B, RPL14, TBC1D4, ASH2L, GNG4, GAPVD1, EXOC2, MAP2K4, PAFAH1B3, PTPN11, NAPG, TBC1D15,
CLTA, RPL4, PCM1, TRAPPC5, PRDX1, COA5, USP9X, H1-3, ZYX, SNTB2, RMND1, TAOK1, TRH, WDR41, DUSP3, LEMD3, STEAP3, ROCK1, EXOC4, RPL5, CDC42SE2, COL1A1, RAB25, RALA, SMARCA5,
PPP1CA, STON2, RPL36, PACSIN2, PDZD8, CHRM2, SCFD2, S100A7, TXLNA, PPP1CC, RAB20, SPC24, MED8, ANXA6, BCAP31, NEU1, UBC, DRD1, ALYREF, RPS24, STAT5A, RPS6KA1, SEC61G, PIK3R1, GOLPH3,
VPS33A, PTPN9, SYNJ2BP, GTPBP4, PSEN1, CDK5, PTP4A1, MRPL43, VPS37B, UBE2N, ILK, RHOT2, RAB8B, RPS4X, SEC24B, SNX7, YTHDF2, CTSA, TGFBRAP1, STX6, ARFGEF2, ABR, RABAC1, ACAP2, APPL2,
PPP1CB, KPNB1, CCT5, SH3GLB1, TELO2, GGCT, TF, STX18, ANP32B, AP3M1, CEP55, VPS28, NUP155, ATP6V1D, USO1, BLOC1S4, TERF2, TMED1, TRIP11, LURAP1, PRMT5, DAZAP1, TARDBP, SH3GL2, SNAP23,
SEC22B, KHDRBS1, PSMA6, FIG4, DGKQ, CLASP2, NPM1, STX7, NDUFS3, TNPO1, SNX6, EHD3, PLIN3, SCRIB, STIP1, UBR4, XPO7, CALCOCO1, PLEKHA1, PRPF19, PSME3, RPL24, NCOR1, HAUS3, MAP7D2,
GOLGA7, ARHGEF10L, STX17, SACM1L, RNPC3, PCYOX1, PDS5B, ERGIC1, IER3IP1, ZW10, CUX1, LIN7C, PPIL1, PPM1B, WDFY1, SNF8, DOCK5, PSMD11, SEC31A, EIF3B, PLA2G4A, POLR2A, RIC8A, RPL13A, SCAMP2,
YKT6, FLNB, CKAP5, PRKAB1, RB1, RAB5C, HEY1, CSNK1D, RANBP1, VPS39, SLC2A1, RPL30, FSCN1, ANAPC10, KNL1, ARHGAP17, IRF9, IQGAP1, CSNK1A1L, TUBA1A, GPRC5A, VPS33B, PSMB2, ECSIT, SNX13,
EPHB2, SNX17, DES, KRT10, ADRA2B, NF1, MSN, PRKAG1, ACTN4, NUP205, MCM6, HIP1, SEPTIN2, RAP1GDS1, FARSB, RPL8, SPC25, OSBPL8, LDHB, DSN1, TUBGCP2, CNTRL, FLII, DYNLRB1, ATP5F1A,
SNRPA1, VPS11, MARCKS, TTBK2, RAB18, VPS52, SEL1L, REPS1, RAB1B, CLN5, VPS26A, LSG1, TUBB, NRF1, RPS6KA4, NIBAN2, RCBTB1, HIKESHI, ARF6, HOOK1, CPSF7, PPP2R2A, ARFRP1, PPIH, TNFAIP8,
NEK9, GNAI1, PRPF31, EHD4, NDC80, RRBP1, DNAJA2, ARHGAP18, HNRNPA1, PSMA3, HSPA1B, BET1, VPS36, TP53, ARL8B, UNC93B1, RAB14, TAF15, HOXB9, RAN, ATP6V1H, SNRPA, GM2A, TRIM28, AP2B1,
VDAC1, NPR1, VPS35, MCM2, PITPNA, ARL6IP1, RPS8, RPS25, GNL3L, ALDOA, DHX15, ACTR1B, CDK1, VASP, HBG1, WASH2P, LAMP2, HOXA9, IST1, ZWILCH, SH3BP1, VRK1, TRIM5, CHMP6, TSG101,
TSC1, SH2D3A, TJP2, VCL, BUB1, MAP2K3, RAP2B, GNB2, GOLPH3L, CELF2, MTOR, HAX1, PLS3, NEDD1, FNBP1L, ATG3, RHOT1, SMARCB1, PRKACA, RPRD1A, PRKDC, GOSR2, PENK, SMC3, VCAM1,
NCSTN, PRC1, RCC1, BIN1, RAB43, RPL21, LSM14A, TFRC, PRKAR2B, PPP2CA, SKP1, GADD45GIP1, AARS1, GALC, VPS45, YIF1A, CTPS1, SEPTIN8, PSMB1, PLEKHF2, ARHGAP1, ANAPC7
